Organism: Mus musculus
Source: miEAA, GO Annotations indirect mature

microRNAs (5):
mmu-miR-15a-5p, mmu-miR-188-5p, mmu-miR-370-3p, mmu-miR-666-3p, mmu-miR-99b-5p

microRNA set: 'de novo' pyrimidine nucleobase biosynthetic process (GO:0006207)
